response to glucose
Gallus gallus, Gene Ontology annotations

Any process that results in a change in state or activity of a cell or an organism (in terms of movement, secretion, enzyme production, gene expression, etc.) as a result of a glucose stimulus.

Identifier: GO:0009749
Synonyms: response to glucose stimulus
Parent terms: is a response to hexose
Child terms with annotated genes: cellular response to glucose stimulus (21)
Aspect: biological process
Evidence codes: IBA biological aspect of ancestor; IEA electronic annotation; ISS sequence or structural similarity

Genes annotated directly (3):
- SELENOT (selenoprotein T): involved in, ISS
- SLC30A8 (solute carrier family 30 member 8): involved in, IBA; IEA
- MAFA (MAF bZIP transcription factor A): involved in, IBA; IEA

Genes annotated directly: involved in, IEA (8):
- A0A8V0YJ50
- NEUROD1 (neuronal differentiation 1)
- THBS1 (thrombospondin 1)
- SYNGAP1 (synaptic Ras GTPase activating protein 1)
- PFKL (phosphofructokinase, liver type)
- GPLD1 (glycosylphosphatidylinositol specific phospholipase D1)
- GIP (gastric inhibitory polypeptide)
- HNF4A (hepatocyte nuclear factor 4 alpha)

Further genes annotated to more specific terms (20):
TRA2B IGF1R RAB11FIP2 PTPRN FSHB OGT PCK1 RPTOR RACK1 PCK2 PRKAA2 MLXIPL USF1 A0A8V0XY91 CYP7A1 ERN1 SLC12A7 GPER1 FSHR LIN28A
